Compound: MMV667491
Species: Homo sapiens
Database: Probes & Drugs

Targets (7):
- HT1: biochemical pActivity 5.17
- KMT2A (lysine methyltransferase 2A): biochemical pActivity 4.75
- LMGT2: biochemical pActivity 5.17
- MEN1 (menin 1): biochemical pActivity 4.75
- RAD52 (RAD52 DNA repair protein): biochemical pActivity 5.63
- RORC (RAR related orphan receptor C): biochemical pActivity 4.8
- SLC2A1 (solute carrier family 2 member 1): biochemical pActivity 5.17
